# DNA strand exchange activity

Organism: Mus musculus
Source: Gene Ontology annotations
Aspect: molecular function
Evidence codes: IBA biological aspect of ancestor; IDA direct assay; IEA electronic annotation; ISO sequence orthology; ISS sequence or structural similarity

Catalysis of the identification and base-pairing of homologous sequences between single-stranded DNA and double-stranded DNA.

Genes annotated directly (2):
- Dmc1 (DNA meiotic recombinase 1): enables, IDA (part of double-strand break repair via homologous recombination; part of reciprocal meiotic recombination; part of double-strand break repair involved in meiotic recombination) PMID:17639081; IDA (part of homologous chromosome pairing at meiosis) PMID:32610038; IEA; ISS; 2 more
- Rad51 (RAD51 recombinase): enables, IDA (part of double-strand break repair via homologous recombination; part of reciprocal meiotic recombination; part of double-strand break repair involved in meiotic recombination) PMID:15834424; IEA; IBA; ISO

Identifier: GO:0000150
Synonyms: recombinase activity
Parent terms: is a catalytic activity, acting on DNA
